Organism: Homo sapiens
Source: CellMarker 2.0
Tissue: Dermis
Condition: normal

Marker genes (4):
- ICAM1 (intercellular adhesion molecule 1): experiment (PMID 34274346)
- CD34 (CD34 molecule): experiment (PMID 34274346)
- PDPN (podoplanin): experiment (PMID 34274346)
- IL6 (interleukin 6): experiment (PMID 34274346)

Cell type: Fibroblast, Dermis
Cell Ontology: CL:0000057
Papers: Deciphering Mesenchymal Drivers of Human Dupuytren's Disease at Single-Cell Level. The Journal of investigative dermatology 2021 (PMID 34274346)
